# OVMIU

Organism: Homo sapiens
Source: Harmonizome dataset DepMap CRISPR Gene Dependency
Set type: cell line
Association: gene-cell line associations by sensitivity of cell line to gene knockdown
Measurement: relative cell proliferation

cell line derived from -666 (Catalogue of Somatic Mutations In Cancer)

Genes (1854):
AASS BTN3A2 SH3KBP1 RAB9A CD2AP DPT CRYAB PCP4 GGH ATG2B ASB2 PANK4 OCRL SERPINH1 PCDH17 FAIM2 AOAH CCDC85C ANO4 CNTNAP2 AMHR2 PCDHA5 CC2D1A NKAIN4 TAF4B
RAB19 AGBL1 DDIT4 SLC10A1 NOX3 BRPF3 INSIG1 SCN11A FBXO31 SH2D4B NYX LY6E IDI2 EXOC3L2 STX11 TMEM62 MN1 TRIM38 CMTM8 SDR42E1 BPGM KLRF2 LDB3 B3GAT1 HDAC10
CNR1 SMOC2 MEST DOCK8 ANXA5 TAS2R31 MTHFR ERAP1 FKBP14 PON2 SYNGR3 ORM2 ZNF786 ATP13A5 CYP17A1 ARFIP1 BFSP1 ADCY8 MFSD2B L3MBTL3 BRWD3 VSTM5 ARHGEF4 EPDR1 ZBED6
LGALSL KCNH5 RPEL1 CLDND2 MEGF9 ARL11 CLMB ZKSCAN4 PLIN1 KIF17 PLXNC1 TMEM102 ADAM22 ACOT13 PELI2 ZNF808 SH3GLB2 DTX1 ENAM RASSF7 DMRT1 BTG2 PTK2B TRIM62 CHRNB3
LRP11 ANKRD61 ADAMTS19 SRRM5 SFMBT1 RIPOR1 STK32C SYNPR FAXC MUC21 ABL2 STARD6 USP49 ITPRID2 FRYL ARL6 MARVELD2 TRABD CEP70 VAMP3 EPHB6 TIFAB PKD2L2 KIAA0825 FAM43A
HTR3E MAN2A1 PHEX MCCC1 HLA-DQB2 PRRX1 CLK4 TNFSF8 KLC3 NID2 KDM6A SLC9C2 PCDH19 KIF7 KIAA1614 UGT8 SPRN PGRMC1 SLC17A4 FUOM LRRIQ4 ARL14 CHAT HAS1 ATAD2B
CHRNA3 ADARB2 RGS12 SS18L1 AXDND1 THBD GPR78 PKP4 ADAMTS9 NIM1K RNF144B C1orf141 SEC14L5 IFIT5 STAM NLRP2 OBSCN MYO1G GZF1 IGSF11 LINGO3 RIPPLY2 PIK3C2A IL1RN GNG8
HPCAL1 DUSP5 ATP11C CPEB4 CD5L TGM3 KCNH1 CD14 ANXA7 CLOCK CCDC60 ANTKMT GCAT CLVS2 ESAM ARHGEF12 PDE8B PRMT6 SLC41A3 GARIN5A FOXS1 OXTR GLDN ZNF575 CHDH
NUDT6 CBFA2T3 MUC5B PTPRN KLRC3 ARSH GLRA1 STK25 MBD4 SCAMP2 WEE2 LCOR HCN4 PDZRN3 HLA-B CHRNB4 FAM216B C1QA GANC SLC12A7 PKD2 DCAF4L1 CTNS PDXP COL22A1
BOK HPD AOX1 ADCK2 RGS16 C1QTNF7 CCDC171 GUCY1B1 DZIP1L SLCO4A1 GBX2 CSNK1G2 ARHGAP5 GDF10 CDH4 MPZL3 GALNT10 NLRP13 PCNX2 RCN3 OPTC GPD2 IFITM10 TSGA10 NAT16
EEIG1 ZBTB20 PHLPP1 CMTM7 PRSS57 ESR2 ABCB9 MEX3D C1QL1 PLAGL1 MGST3 FGF23 FZD8 RBFOX1 DMPK HLF AADACL3 HSF4 SORL1 SPATA21 SOX17 ATAD3C TMEM115 DECR1 SDK2
RGS19 CSMD1 KRT19 DHCR24 SCN1A PM20D2 GRID2IP ALDH9A1 SIAH2 HECW2 PM20D1 CHPF TKTL1 ANKRD26 ITGAX POGK SLC26A1 SHC4 REC114 GPR180 ANXA4 ITIH3 SPEG CACNA1B FOSB
MSI1 GOLGA2 SPMAP2L PKLR CTRC CNTNAP4 C4orf51 PLA2G2E AGPAT2 IL21 C2CD2 TEX26 STXBP1 FAM124A SLC17A7 BMP1 METTL21A NOTCH4 TLL2 INA CASZ1 APPL1 PAK3 SLC30A7 RDH10
COX6B2 CYP2S1 KCNRG CDK16 TIGIT AGRP KIF24 BCL2L15 GPCPD1 AP2A2 NLRP7 CLSTN3 MTCP1 GRIA3 PLEKHA5 PSG11 PLEKHA1 MAGT1 SUMF2 KIAA0930 TMEM47 KCNJ16 SLC25A46 CCDC158 EPHX2
LPAR5 INPPL1 GRIK5 HES2 NGB GAL3ST1 ITPR3 DHRS7B GPRASP1 CALHM1 MEI1 PUSL1 NCR3 FAM131B H1-6 LMAN2 COMP POU4F2 MAGI1 RAB3GAP2 MAT2B CLDN2 PCBD2 TNFRSF13C GABBR2
DCD RAPGEF5 OPN1SW LOXL3 LDAH USH1G AGTR1 TGM6 CPXM1 EDIL3 RSPRY1 PHF21B NPPC SEZ6L DCLK2 SPINT2 FAM114A2 PRKCD CACNA1D ZSWIM2 ALS2 BAG4 BTBD6 CTNNBIP1 PRAF2
LAMP2 C19orf44 TNN INPP5B DPYSL5 NRXN1 GPR156 PROM2 RTL8C TMIGD2 NPHP4 C11orf21 KDM4E PITPNB LRP6 VPS9D1 ZNF200 ISLR2 ABCG8 COTL1 ZIC2 BAZ2B CISD2 OTUD7A FGR
KRT37 KLRG2 UGT2A3 PTPN6 TACR3 UPK3A DCAF5 THAP2 BRICD5 C1orf115 BHLHA9 ANXA6 PCK2 PIM3 CEP120 CADM3 MON1B PCDHGA1 CREBZF EBF3 PLCH2 RASAL2 BAG5 LANCL3 PLEC
ACE2 DBX2 PITPNM2 PCDHGA2 SPX NUCB1 LTK HCN1 NLRP14 MCF2L SRPK2 RASSF3 SYDE1 ABHD5 KPLCE RAB24 CXCR2 H1-8 DUSP12 GPHA2 RNASEH1 SLC2A5 RPS6KA4 CLK3 DAZAP2
ARHGEF10L SUOX SELL C12orf43 TM4SF1 CD68 FTL GLRX2 ARMS2 EXOC3L4 CSTF2T KIF1C RAB14 GRXCR2 DAPK1 ATG14 SGPL1 CEBPD SLC4A2 PPT2 KCNK9 CELSR1 COL4A6 GALR3 CPNE8
CLDND1 CSNK1G3 SYNPO ATG3 MMP21 TBC1D4 CENPU PAPLN ZCCHC12 NUDT12 PIGN LCP2 ERBB4 GFOD1 RGSL1 PWWP2A PLA2G4B WNT7A GAL3ST3 ABRAXAS2 CDH23 CCDC80 KCTD21 GRIPAP1 ADGRL1
LAMA5 BGLAP GALNT18 IFT74 FAM50B SBK1 SPTB STIMATE ZNF524 CCDC177 PTPRS CERS1 PEPD ANKRD34B CCDC17 PRKCH TSPAN32 IQSEC1 KCTD2 PML GKN2 FRAT1 MRC2 SLC25A23 CLCN4
UBAP2 SP5 GALR1 RTN4RL1 TRIP6 LMTK1 GALR2 GOSR1 RASSF1 NMUR1 EXPH5 EDEM1 SHF CATSPER4 TSHZ1 PARK7 SERTM1 SKIC3 PCDHAC1 STK16 CACNA1I IGDCC4 MORC1 XIRP1 LPGAT1
TMEM151B HLA-DRB5 ANK3 APBA1 PEAR1 GRIN2B MTRR TMEM141 DSCAML1 CAMKK1 TNNT1 FBXL22 EBF2 LRRC71 SPATS2 BZW1 MAP1B ASPHD2 MLIP KLF9 GPR20 PNMA8A NTN1 SLC16A6 SBSPON
ADRB3 DEAF1 PILRB GABRQ PLEKHA8 MOS APC2 SMARCC2 RGCC GAS2L2 CH25H ESPN BOD1L1 ETFDH FSCN2 NLRP6 EVPL PRAP1 KIF1B ROBO4 MACIR C8A FOXE3 TFEC CDH1
MFSD12 THBS3 SPOPL KCNA7 GBX1 PCDHGA6 PPM1N FTCD STARD13 PRRX2 KIDINS220 SIGMAR1 CACNA1G ATP1A2 TMPRSS4 INSRR PLEKHM2 WSCD1 PDZD4 IRF2BPL CHIC2 BLTP1 SPRY2 ECT2L LIMK1
DUSP7 HHLA2 TNFSF15 AGO4 TULP4 GALNTL5 FRAT2 TRPC1 FGFBP3 NAIF1 CDC42BPB GAS2 NT5DC2 RESP18 SHB MAP1S ATP10A CDK5 AMH SEMA3F DUSP14 MYL11 BSG RASGEF1B ISM2
NSD2 CLEC11A MYBPC2 IFI27L1 FAM204A ZNF746 ADHFE1 C3orf52 FGFBP2 HSD11B1L LPCAT4 DEGS2 PHPT1 LRP4 FAM3C TMTC4 KCNH4 LGALS3BP ASCL2 DAW1 DERL3 GRIN2C PICALM ARHGAP31 DMRTA2
RAB25 PKDREJ POFUT2 C1orf35 CYB561D2 EFNA2 FGB LOXL1 EOMES PRSS27 YBX3 GOT1L1 FLNA MIB2 COL27A1 TIMP1 KRTAP29-1 RNF170 LBX1 KCNE5 MYO9B HDGFL2 CRHR2 ZC3HAV1 HS3ST1
KLF13 ZNF783 RLN2 RBCK1 MGAT3 GIT2 CPLANE2 IL17D APBB1 PI4K2A PTGFRN NPEPL1 ZSWIM4 CEACAM6 NAGS VWCE IQGAP3 RAMP1 NINJ1 DLK1 KL SPHK2 CPPED1 TRPV6 SPNS2
RAB11FIP2 SLC13A2 PARP8 RMDN3 SLC44A1 AVPR1B COL20A1 ABHD18 PSKH2 ZBTB32 AKAP4 CYP26C1 STXBP5L C11orf24 PROB1 RILPL2 KIAA1217 FIBCD1 SERTAD3 GPR27 KLK15 NT5M ABLIM1 SLC7A8 DNAJC4
GPR149 WWC2 DEFB118 H2BC17 FBXW9 GGA3 CHRM1 KCNG3 CST5 ADGRA3 DEF8 DNAI3 PAQR9 SIX5 PHC3 GLI1 DMXL2 SMDT1 MAPK15 DLX2 HOXD11 CACNG6 PPP3R2 NRSN1 HIP1R
RSBN1L COL18A1 TMEM185B COL17A1 TBC1D8 PSME1 WNK4 SCAF11 RNASEL ALPP CLDN23 KCNN2 ASTL UNK CA6 C7orf57 TRIM71 MAS1 P2RY6 CYP2R1 AFDN THBS1 LEMD3 PELI1 LRIG1
PPP1R13L RAD52 ERCC6 LIG3 DNAAF8 HOXB4 HUS1B SSX7 GPR25 EPS8L1 EPM2AIP1 DUSP10 PFN3 TET3 PLA2G2F PPP1R16A MGP FHOD1 SLC5A1 PNLIPRP1 RDH5 KRTAP6-2 CNOT8 RITA1 PIP4K2C
KRTAP16-1 PGAP6 AVPR1A CLPP SCARF1 FLNC RER1 PGBD4 PDHB ADAM33 CDH19 PRKCQ DCAF8L1 PTPRB GIT1 AMN ACSL4 DNER KDF1 PHLPP2 TINAGL1 FIGN LRRC1 TIGD5 SOWAHD
PCK1 KRT79 BASP1 CD36 VEGFD PARP14 C1orf56 KRTAP1-4 TNKS2 USP43 PRX MC2R IL18BP TMEM94 LYRM7 ADAMTSL5 NCOA2 ADRA1D SLC37A1 MYADM EFNA3 USP31 ADAM9 TRPV3 MXD4
GJB1 FLRT2 GPATCH2 ZNF384 NGFR NPFFR1 LTB MDH2 TMEM216 CASTOR1 LAMB1 ADAD2 NOTCH1 POMK ITGA3 PLBD1 CD163L1 HELZ2 USP15 NFKBIB OPN1LW ZDHHC9 ACSM4 SRCIN1 ZMYND10
ASB18 GSN APMAP CKB SEMA6B TREX2 MYO1A GLT8D2 PKIB GLA ABI3BP MEX3A CCNE1 TSPAN13 PARD3 MAP3K21 IFT70A APEH RHBDD3 MRC1 MYOM1 NPC1 SLC45A2 ASB15 PCSK7
TRPC5 COMTD1 TRIM35 WTIP WHAMM B4GALT3 JPT2 AVPR2 ARB2A SAGE1 MPP4 CORO7 CD80 CHRNA5 STARD8 ACRBP C1QTNF5 RABL3 KCNA6 NR0B1 GDF9 MID1 G3BP2 RAX CCDC93
FANCE POFUT4 APOA4 CCIN RFX3 PACSIN2 POFUT1 NUP210 GAREM1 XPR1 TLR7 CEP104 REN CYP2C9 ZIC5 SERPINA5 KDM1A ETFBKMT GATD3 MUSK APOBEC3C H1-5 MCUR1 MESP2 DTX4
AGTPBP1 CPNE2 SERPINA7 TECTA NEBL KMT2C HMG20A LCN10 EIPR1 GSDMD ZCCHC13 DOCK6 NEMP1 KIF2B PRELID3A IKBIP ZNF860 NXPE2 CASP6 PSD2 ZNF77 EID1 PYGB ALPK1 ART5
CHRAC1 RHEX TP53INP2 RECQL5 PLSCR4 USP32 NR5A1 NAA40 ZYG11B SOX30 CCDC85A PAX8 CCHCR1 ULK4 WDR6 TLR2 UGT1A10 AGAP3 SCP2D1 IRX2 PRPSAP1 LACTB KLHL20 CD151 SP7
CALCR SNX22 CRYBA2 GPR37 CALCRL CATSPERQ RNF11 SPAG16 CDHR5 NAPSA PRKACG STEAP1B FHL1 KALRN GABRR2 LDLR TGFBI SIDT1 NT5C1B LCN6 RCSD1 VANGL2 PTCHD1 PTCHD4 RNF152
FAHD1 HIF1AN AP5Z1 CACNA2D2 RHOXF1 FBXO41 IRF2BP2 HOMEZ ZNF584 PIGW KLRC1 SACK1D PIGO SUN5 NRXN3 ABR PCED1A APRT FEM1B UBE2O TSC1 SLC18A3 SKIDA1 CCDC43 TCF23
DRD2 TMEM175 VIPR2 TDRD7 FOXG1 ZBTB45 ABCD1 MATN1 MYPOP HTR7 DNAH11 CPT1C TDRD5 MYO9A RASGRP3 C3AR1 NREP COMMD9 KLHL21 MAP10 SEL1L PRR15 NDUFS6 ZNF320 AQP3
GLB1L CPSF4L DENND6A KLF6 SLC22A23 GRB7 RBMXL2 NR1D2 HCRTR1 MAGI3 EGFL7 COL7A1 CPM ACYP1 OGA RILP SDR16C5 APH1B SDSL LONRF2 DFFA PPP1R14C RAB2A PLXNB3 B3GAT2
HOXD13 MOGAT1 TMEM198 MFSD11 PBX1 ERCC5 XKR8 PLA2G4F C15orf62 C1QL4 ATP1A3 ACO1 ATAD5 ENTREP3 NADK AMOT VWA5B2 PAK2 IPO4 IFT88 MYG1 MEIS3 COL3A1 WIF1 ZNF777
PRR23C FUCA1 ZNF513 PRR7 CCDC121 MRGPRX3 MORC4 ASGR1 CATSPERB NTMT1 OPN4 KCNK5 SCRT2 EML2 CROCC IGHMBP2 DRD5 RESF1 TAB3 CD163 MAPK13 FAXDC2 BEST4 SLC5A11 MYF5
LCT NIPA2 GALNT3 VAT1L SFXN5 LINGO1 ORMDL2 CCPG1 MAP7D1 PCNP PODXL HAP1 TBC1D20 PLPPR2 GLP2R RLF DNAJB12 RASAL1 AMER3 HES5 LZIC ITGBL1 AP1G2 TFAP2D UQCC1
SCFD2 TBX22 RHOV ELANE NMUR2 GALNT13 ITPRIP MAPK8IP3 ATP5MK ZNF689 XAF1 CADM4 EMC8 HEATR6 ZDHHC20 TRIM67 CAPN5 AKR7A2 LTB4R CHST5 SLC38A12 IFNG SLC41A1 SCUBE2 CEBPA
CRIM1 CUEDC1 HERC3 PPARGC1B LGALS1 PNPLA5 NEUROD6 MYO7B TAS2R60 ZNF444 EXTL3 ASTE1 SFRP4 DNAJC13 TNC SLC25A4 STPG1 ANO9 PCARE MBD3 C5orf47 SBNO2 GPAA1 NES MYRF
CYLD TPGS1 STXBP2 SLC32A1 PNCK HMCN1 HIPK4 ATAD2 JAKMIP1 GADD45G P2RX5 ENPP6 UBE3D DNMT3A VNN1 INPP4B SNX10 SDHAF1 FAM187B DENND2A NCKAP5L MOSPD2 S100A16 CMKLR2 LRRC17
MTMR4 DPY19L3 ALKBH7 HCAR3 ADCY1 OARD1 TRIM72 SLITRK4 LCN8 UNG ARL10 TMEM63A AARD PTGER3 TOR1AIP2 ANKHD1 GTPBP8 RC3H1 UQCC2 PCED1B DLX1 ESYT2 MROH1 PCDHGB7 ALS2CL
OLIG1 SNTA1 RND1 ZNF324 CCL28 GLI4 DNM1 PRKCE CD248 HEXA HTRA3 OOSP2 TRIM42 ZNF16 MYO1H HTRA1 SPATA6 WDR88 SCRIB PRSS1 SLC16A10 COQ10B CARMIL2 HSPA12B EEF1AKMT2
DNAJC18 TOR1AIP1 POU6F2 PLXNA3 MPZ SLC4A10 CDH5 TAF4 ZXDC EIF4ENIF1 GFY FUT4 GPR132 PRIMPOL NDUFV3 C6orf132 PROCA1 CDCA2 DBN1 CDC25A CIDEA HAPLN3 FBXO2 CTSH EEF1AKMT3
GML AIFM2 ARHGDIG FBXO17 ADGRF5 TPK1 MRM3 CSN3 NLRP9 NEUROG3 ID4 PSMC3IP NR3C2 KLHL40 RNH1 ARMCX5 FFAR2 CNGA4 RBFA IKZF5 ABCG5 TMEM151A TRIM28 KCNG2 SPOCK2
USP34 DENND6B COG6 SOX14 THAP8 HLA-DMB UGT1A7 HOXD12 RAB11A DPP4 HEATR5B RALY F7 PLA2G3 NAT9 VWDE TEC WDR13 EHD2 RRBP1 BPIFA2 THEM5 RHBDF1 BAD GSTCD
COL1A2 ACTR3B UBFD1 CHIT1 HID1 SMPD3 SRSF9 MTUS1 TRARG1 PARL RNF223 CALHM3 KRTAP19-4 KCNS3 ZAR1 APOBEC1 ZNF536 NKX2-4 FOXL2 PDF QRFP RAB15 F2RL2 MYB FAAP20
CYFIP1 KCNJ9 PLIN2 CLIP2 MYL1 AKAP8L THBS2 SLAIN2 IGFBP2 FBXW10 ZDHHC18 PRR5 CASKIN1 HHATL SLC30A9 MECOM SYAP1 AGPAT5 CIMAP1B NCLN FAM47C KRTAP13-1 FOXL2NB IER5 ZNF532
TIE1 UQCC3 ZFP36 TXNDC15 ALX1 RNF44 RIPK3 SNCG DGAT2 NEU1 ASIC2 YIF1B SLC25A34 MTIF2 NEFH OTUD1 LRATD2 CNTF BHLHE40 KRTAP1-1 CACFD1 MROH6 ANKFY1 PZP DYNC2I1
DNMBP CDKL2 RET EZH1 RRM2B ZNF354B KRTAP3-1 PRR22 HTR5A DLGAP5 ABI2 ALKAL2 KCTD20 CIART PTAR1 MAMDC4 HOXA7 OTOP3 COX18 MBTD1 CREBL2 SV2B FZD1 SHISA2 ZNF599
PAPPA2 RABGAP1 DLGAP4 PTGER4 EPB41L1 ENPP1 ZFR MKRN1 ADNP2 WAPL LIFR TSC2 CTNND2 ARHGEF26 FOXI2 RAB8A KIFBP WIZ CAMTA1 ZNF469 CXorf65 MIEF1 ASB6 H2AP NELL1
TRIM15 STOML1 SPHK1 TMEM201 PLCB1 ZNF395 CNNM1 SYNJ2 DRC3 DCAKD BCL2L11 LCLAT1 TIGD2 CEP290 MCAT PIGS NDUFS3 LRRFIP1 ADRM1 RAB1A ZFP36L2 SLC9A6 NLRX1 C2orf69 CNTN6
TNRC18 CHST14 POLQ HDDC3 SMIM18 COQ9 CYP24A1 AKAP5 KMT2B HNRNPA0 H2BC10 CAPN14 TGIF1 FAM234B KCNMB1 DACH1 PDE6A GPR101 DHRS4L2 MGME1 TYR C2CD4B THY1 AMPD3 GSPT2
TRUB1 PLCB2 SULT1B1 DCHS1 CACNG1 UBALD1 TXNDC2 SLC6A7 NIBAN3 NSUN3 ADGRB3 SLC25A28 BRD7 FRS3 DLG5 ZNF614 CTXN1 PDCD2L ADAP1 DDIT4L LAMA3 PRPS1 MCIDAS GPR155 P2RY14
DDX28 CDR2L RRAD FSTL5 AGR3 EFCC1 LMNA FOXJ2 NDN LCMT2 SLC7A1 PPP6R3 CTSW ENPP3 HSPB2 PHKG2 MTR SCML4 TMEM117 MARK2 FER1L6 WDR27 NPHS1 NPAS3 CBLN4
ARHGEF6 GRHPR CPB1 SFRP2 DRC11 LRP1 INS CABP4 TRIM61 A1BG SPMIP6 ARHGEF5 ANKRD34C ODC1 CDC42EP3 UPF3A FAAP100 HNF1B LRRC14B PANX2 CA2 RAI1 LIPF KCNT2 CCDC136
SETX AGTRAP TLCD3A CLCN2 CYP27B1 TMPRSS12 ADAD1 DPYSL2 CYP26A1 POLE3 CPAP C1orf198 ST18 TDRKH MEX3C ZDHHC24 KXD1 FGF6 C11orf91 SLC1A1 MYH8 TRAPPC13 NAT14 TMEM174 SYNJ1
NHLH1 UBE2Q1 UBE2J2 ADAM30 H1-2 IRS1 ADAMTS17 FASTKD1 CCDC120 SIGLEC7 OGFOD1 ASCL4 CARD9 BPIFB6 NISCH MRPL40 WNT7B SDHAF2 CPLX1 PDE12 C15orf40 TMX1 ARRDC5 DPM2 RAB29
TBC1D26 SLC27A1 PRKD2 BLTP3A CCDC8 CEBPE EDN3 ADAM7 AMIGO3 MARVELD3 IAPP LRRN4 CCDC88B IFI44L CSNK1G1 RHOU XKR7 PCGF5 ABCB4 KRT31 PER3 RNF123 MRGPRF NAGPA PLPP7
ATP11B FES MINPP1 WDCP ZNF140 ADD3 VWA2 KMT2A CHI3L1 ADAMTSL3 ARL4C ROBO1 CNST BRAP DENND4B HS1BP3 CD28 PSKH1 RAP2A MRGPRG HTATIP2 ACAD10 ANKRD37 PRMT2 MRI1
THTPA ZIC3 CFAP107 SCARA5 IL17RC EVA1C NKD2 IDUA ATP2B2 SYT11 NLRP12 HDGF WDR83OS HTR3C STX16 FAM153A CELF2 HAPLN2 ATP13A1 TRAF5 IL31 CILP SFMBT2 H2AC7 GCNA
LGALS2 GABRD RAB3D ATP5PO SERF2 MAP3K6 PAN2 HLA-A KCNK6 FADS6 MBIP ACADM GJC2 PIGV ZNF653 HRK GRM8 PLK3 NUDT16L1 BAHD1 CLPTM1L NELL2 ZBTB21 FLT4 GRM7
OTOF PSD SGSM2 ANKRD46 TMEM126B THOP1 MAN2B2 LONRF3 SLURP2 CS VPS37D TAFA3 MAP3K3 DNASE1 PSMD5 NOL3 COL8A2 MIXL1 MAML2 HTR1E SCAF1 MRTFB PPP1R12B FAM174C KCNK12
DDB2 KRTAP12-2 RGS9BP RCAN3

Link: https://depmap.org/portal/cell_line/ACH-002183
